GO term: eukaryotic initiation factor eIF2 binding
Species: Xenopus tropicalis
Database: Gene Ontology annotations
Description: Binding to eukaryotic initiation factor eIF2, a protein complex involved in the initiation of ribosome-mediated translation.
Identifier: GO:0071074
Parent terms: is a translation initiation factor binding
Aspect: molecular function
Evidence codes: IBA biological aspect of ancestor

Genes annotated directly (1):
- eif5 (eukaryotic translation initiation factor 5): enables, IBA
